microRNA set: HLA-L
Species: Homo sapiens
Database: miEAA, NPInter precursor

microRNAs (2):
hsa-mir-6838 hsa-mir-107
